# 16478745-SuppTable1

Organism: Homo sapiens
Source: Enrichr library GeneSigDB
Set type: gene signatures transcribed from tables of published papers
Resource: https://pubmed.ncbi.nlm.nih.gov/22110038/

Genes (205):
AASS, AC025647.3, AC026271.3, AKAP11, AL161668.3, APOBEC3B, ARHGEF12, ASPM, AURKA, AURKB, BBOF1, BIRC5, BLM, BOLA2B, BUB1, BUB1B, BYSL, CASP9, CCNA2, CCNB1, CCNB2, CCNE2, CCT5, CDC20, CDC25A,
CDC45, CDCA3, CDCA8, CDK1, CDK2, CDKN3, CENPA, CENPE, CENPF, CENPI, CENPN, CENPU, CEP55, CFAP69, CHEK1, CIRBP, CKS2, CMC2, COX7B, CRTC3, CRY2, CTDSP1, CX3CR1, CYBRD1, DDX39A,
DEAF1, DIXDC1, DLGAP5, DNAJC9, DONSON, DPP3, DSCC1, DSN1, DYNC2H1, DZANK1, E2F1, E2F8, ECHDC2, ECT2, ELOC, ESPL1, EXO1, EZH2, FBXO5, FEN1, FOS, FOXM1, FRY, GINS1, GMPS,
GTPBP4, GTSE1, H2AZ1, H2AZ2, H4C2, HCCS, HJURP, HMCES, HMGB3, HMMR, IFT46, IFT88, ITCH, JHY, JMJD6, JPT1, KIF11, KIF13B, KIF14, KIF15, KIF20A, KIF2C, KIF4A, KIFC1, KPNA2,
LAGE3, LAMB2, LMNB1, LTBP3, MAD2L1, MARCHF8, MARS1, MCM10, MCM2, MCM3, MCM4, MCM6, MELK, MIS18A, MKI67, MPHOSPH8, MRPL12, MRPL15, MRPS17, MYBL2, NBR1, NCAPG, NCAPG2, NCAPH, NDC80,
NEK2, NF1, NME1-NME2, NME5, NUDT1, NUP93, NUSAP1, NUTF2, NYNRIN, OIP5, ORMDL2, PARPBP, PDSS1, PFDN6, PIGV, PIMREG, PKMYT1, PLK1, POLQ, PRC1, PSMA7, PSMD12, PTTG1, PTTG3P, QPRT,
RAB5IF, RACGAP1, RAD51, RAD54B, RFC4, RGPD8, RNASE4, RNASEH2A, RP11-700P18.1, RP5-1092A11.4, RRM2, RUNX1, SESN1, SHMT2, SIRT3, SLC24A1, SLC52A2, SLC7A5, SMARCA2, SNRPC, SNRPF, SNRPG, SNX1, SPAG5, STARD13,
STAT5B, STIL, STIP1, STMN1, SYNC, TACC3, TBC1D17, TIMELESS, TIMM10, TMPO, TOMM70, TOP2A, TPT1, TPX2, TRIP13, TROAP, TTK, TUBA1A, TUBA1B, TUBA1C, TXN, TXNRD1, UBE2C, UBE2N, VRK1,
WDR19, ZFP2, ZNF395, ZNF862, ZWINT

Study: PMID:16478745
